Organism: Mus musculus
Source: Mouse Genome Informatics, Mammalian Phenotype annotations of single-gene genotypes

Genes whose perturbation gives this phenotype (10):
- Nkx3-2 (NK3 homeobox 2): Nkx3-2<tm1Bobh>/Nkx3-2<tm1Bobh> PMID:10449756
- Aktip (AKT interacting protein): Aktip<tm1a(EUCOMM)Hmgu>/Aktip<tm1a(EUCOMM)Hmgu> PMID:29635765
- Fgfr3 (fibroblast growth factor receptor 3): Fgfr3<tm1Llm>/Fgfr3<+> PMID:19073250
- Lrp6 (low density lipoprotein receptor-related protein 6): Lrp6<Cd>/Lrp6<+>; Lrp6<Cd>/Lrp6<Cd>
- Ror2 (receptor tyrosine kinase-like orphan receptor 2): Ror2<tm1Gdy>/Ror2<tm1Gdy> PMID:10700181
- Rpl38 (ribosomal protein L38): Rpl38<Ts>/Rpl38<+>
- pr (porcine tail): pr/pr
- Jsr (jumbled spine and ribs): Jsr/Jsr<+> PMID:10051313
- Pax1 (paired box 1): Pax1<un>/Pax1<un> PMID:24538930
- Phex (phosphate regulating endopeptidase homolog, X-linked): Phex<Hyp>/Y PMID:14751570; Phex<Hyp>/Phex<+> PMID:14751570; Phex<Hyp>/Phex<Hyp> PMID:14751570

Phenotype: small caudal vertebrae
reduced size of the bony segments of the coccyx or tail
Identifier: MP:0004652
Parent terms: is a abnormal caudal vertebrae morphology
